# glucosylceramidase activity

Organism: Caenorhabditis elegans
Source: Gene Ontology annotations
Aspect: molecular function
Evidence codes: IBA biological aspect of ancestor; IEA electronic annotation

Catalysis of the reaction: D-glucosyl-N-acylsphingosine + H2O = D-glucose + N-acylsphingosine.

Genes annotated directly (2):
- hpo-13 (Non-lysosomal glucosylceramidase): enables, IEA
- R08F11.1 (Glycosyl-hydrolase family 116 catalytic region domain-containing protein;Non-lysosomal glucosylceramidase): enables, IEA

Genes annotated directly: enables, IEA; IBA (4):
gba-1 gba-2 gba-3 gba-4

Identifier: GO:0004348
Parent terms: is a glycosylceramidase activity
